# problem

Organism: Homo sapiens
Source: Harmonizome dataset GeneRIF Biological Term Annotations
Set type: biological term
Association: gene-biological term associations from literature-supported statements describing functions of genes
Measurement: association by literature curation

Genes (18):
- ACE (angiotensin I converting enzyme)
- ALDH1A1 (aldehyde dehydrogenase 1 family member A1)
- ANKK1 (ankyrin repeat and kinase domain containing 1)
- APOE (apolipoprotein E)
- COMT (catechol-O-methyltransferase)
- CRHR1 (corticotropin releasing hormone receptor 1)
- DRD2 (dopamine receptor D2)
- DRD4 (dopamine receptor D4)
- ELN (elastin)
- FAAH (fatty acid amide hydrolase)
- HBB (hemoglobin subunit beta)
- HIF1A (hypoxia inducible factor 1 subunit alpha)
- HTR3B (5-hydroxytryptamine receptor 3B)
- MAOA (monoamine oxidase A)
- NLRP2 (NLR family pyrin domain containing 2)
- NOTCH3 (notch receptor 3)
- SLC6A4 (solute carrier family 6 member 4)
- TG (thyroglobulin)
